# extracellular matrix structural constituent (GO:0005201)

Organism: Mus musculus
Source: miEAA, GO Annotations indirect mature

microRNAs (104):
mmu-let-7b-5p mmu-let-7e-5p mmu-let-7i-5p mmu-miR-100-5p mmu-miR-10a-5p mmu-miR-10b-5p mmu-miR-1188-5p mmu-miR-124-3p mmu-miR-129-5p mmu-miR-134-5p mmu-miR-140-3p mmu-miR-149-5p mmu-miR-150-5p mmu-miR-15a-5p mmu-miR-17-5p mmu-miR-181a-5p mmu-miR-1843b-5p mmu-miR-185-5p mmu-miR-1897-3p mmu-miR-1897-5p mmu-miR-1898 mmu-miR-190a-5p mmu-miR-1912-3p mmu-miR-1934-5p mmu-miR-1943-5p
mmu-miR-1949 mmu-miR-1955-3p mmu-miR-1966-5p mmu-miR-1970 mmu-miR-19b-3p mmu-miR-1a-3p mmu-miR-1b-3p mmu-miR-200c-3p mmu-miR-206-3p mmu-miR-21a-5p mmu-miR-24-3p mmu-miR-26a-5p mmu-miR-290a-5p mmu-miR-292a-5p mmu-miR-297a-5p mmu-miR-297b-3p mmu-miR-29a-3p mmu-miR-29b-1-5p mmu-miR-29b-3p mmu-miR-29c-3p mmu-miR-301b-3p mmu-miR-3057-5p mmu-miR-3064-3p mmu-miR-30e-5p mmu-miR-3102-3p
mmu-miR-3103-3p mmu-miR-329-3p mmu-miR-338-5p mmu-miR-339-5p mmu-miR-340-5p mmu-miR-3470a mmu-miR-3473a mmu-miR-3473c mmu-miR-34b-5p mmu-miR-3572-3p mmu-miR-362-3p mmu-miR-374c-5p mmu-miR-3961 mmu-miR-425-5p mmu-miR-451a mmu-miR-466a-3p mmu-miR-466d-3p mmu-miR-466d-5p mmu-miR-466e-3p mmu-miR-466f-3p mmu-miR-466i-3p mmu-miR-466i-5p mmu-miR-466k mmu-miR-466l-5p mmu-miR-466q
mmu-miR-467f mmu-miR-467g mmu-miR-501-5p mmu-miR-5101 mmu-miR-5110 mmu-miR-5127 mmu-miR-532-5p mmu-miR-539-5p mmu-miR-541-5p mmu-miR-544-5p mmu-miR-599 mmu-miR-6365 mmu-miR-669c-3p mmu-miR-669f-3p mmu-miR-674-5p mmu-miR-686 mmu-miR-6902-3p mmu-miR-702-3p mmu-miR-706 mmu-miR-7073-3p mmu-miR-709 mmu-miR-758-3p mmu-miR-7b-5p mmu-miR-8106 mmu-miR-877-5p
mmu-miR-882 mmu-miR-9-5p mmu-miR-99a-5p mmu-miR-99b-5p
